Organism: Homo sapiens
Source: ChEA3 tissue library, brain
Content: genes co-expressed with the factor in samples of this tissue

Co-expressed genes (300):
RP11-686D22.6, IFNA1, IFNA13, KRT18P60, HSPE1P21, PRPF38AP1, NFU1P2, PPP1R1AP1, TRMT112P7, CTC-512J12.6, RP11-96J19.4, RP11-491H9.3, RP11-304F15.5, AC019178.2, MTATP6P19, RPL17P51, PLPP6, RPL7AP28, RP11-417N10.5, CLEC1B, COL6A5, ZNF184, XKRYP1, XKRYP2, RP11-49C9.2,
RP11-726G23.12, EEF1A1P32, RP4-635A23.3, LSM1P1, HSBP1P1, KIF20B, AKIRIN1P1, ZNF429, AC073150.6, CTB-2L9.1, TIMD4, THUMPD1, CTD-2026G22.1, FANCM, TMEM106B, ZNF655, RP11-430C7.2, MAP3K1, XKRYP3, PHIP, SRGAP2C, CCL3L1, RP11-406H23.5, ZNF564, RGPD1,
ZNF12, ZNF518A, AC087499.4, HSPE1P11, MTCO3P19, PATE1, RP11-298A10.1, ING3, PPP1R12A, CTC-499B15.1, RP11-273P3.1, MYO5BP1, ADAMTS3, ANKFN1, RP11-753G20.2, AC005077.8, WDR89, DDIAS, CEP350, TMPRSS7, OPHN1, TGIF1, APOL4, HMGB3P13, SF3B1,
PTEN, SLC25A3P2, BRD10, LDHAL6CP, RP11-548K12.10, RP11-46H11.2, ZNF436, RP11-1174L13.2, NSUN7, CDC42BPA, RP11-555K12.1, RP11-1223D19.1, TTLL8, DUTP1, RPEP1, SACS, ORC4, RP11-1212A22.7, PPP6R3, FGD4, GNAI2P2, RPL21P116, SLC22A25, SKIC3, SEPHS2P1,
DENND2D, MMP27, SFMBT2, ZNF518B, SLC30A9, ZNF148, RP11-417D4.1, GPR171, IBTK, NEK4P2, SDAD1P1, RP11-927P21.8, TP53BP1, BIRC2, SPDYE16, NLGN4X, PARP15, CPNE3, ZGRF1, SYF2P2, TUBB8P1, CTD-2554C21.2, WDR11, NUSAP1, AC002429.4,
HEPHL1, TLK1, PSG8, RGPD2, CHMP1B2P, N4BP2L2, ZNF566, YRDCP2, HIGD1AP16, CKAP5, SOX6, CTAGE12P, ZNF562, BAZ2B, SAMM50P1, LINC02898, EIF4E, HECTD1, ANKRD20A19P, RPAP2, SRGAP2, HNRNPA1P29, AC066692.3, RP11-956A19.1, HBP1,
MTF2, AGBL1, TMEM67, RDH16, DDX5, NBPF14, STON2, PDS5A, MPHOSPH9, CREB5, IGDCC4, WDR19, ZFP90, RSPRY1, AP000349.1, AP000349.2, AAAS, CTD-2206N4.4, NEMP1, DCLRE1C, GALNT7, TRIP11, PRH1, DDX3Y, AC006116.22,
NR2C1, MMS22L, RP11-640N20.6, PTPRG, ZNF460, CCNB2, EEF1A1P42, VPS13B, RP11-368J21.3, TRIM59, GPN1, GAPVD1, IMMP1LP3, HMGCS1, GADL1, BNIP3L, MAN1A1, ACSM2B, RP3-415N12.1, CSNK1A1, RP11-184B22.2, SMURF2, PGM3, PTPRZ1, SNRPGP10,
MS4A12, UBE2U, TCF4, RP11-269G24.8, RP11-43D4.2, RP11-849F2.7, RP11-139K1.2, TIGD1, MMP16, SDCBP, ZCCHC7, ZNF224, OR4A14P, TRPS1, RP4-668E10.3, ZSCAN30, DPYD, TASOR, MAP1B, ZFHX4, ETNK1, GOLGA4, AC073052.1, IFT74, TTC3P1,
SEC22B, RP11-278C7.2, RPL7P49, OR6V1, PTBP2, TNKS2, PATE4, GJA8, SPINK2, ZDHHC4P1, LYVE1, PCMTD2, RP11-618P13.1, CTD-2062A1.2, TNRC6B, GDI2, DPYSL2, SNX13, NBEA, POGZ, SRGAP2B, AC009091.1, TECRL, ABCE1, CCNT1,
PRH1-PRR4, TCF12, INO80D, ZNF451, TNNI3K, HTN1, AL109923.1, COPB1, PIGB, TMEM106A, CLEC17A, ZBTB44, IL4, PCMTD1, SNTG1, PAPOLA, SLC35F1, CA5B, DCLRE1A, TBC1D8, SRP68P2, QSER1, EPPIN, AKR1B15, NKAIN3,
CC2D2B, FAM241A, BRAFP1, LBR, CTD-2265D6.2, GPBP1, SLC35A1, BLOC1S6, TPTE2P5, FAM227A, C1QL1P1, KLHL28, CYB5R4, CCNL2P1, SSBP2, ZNF638, PAXBP1, JMJD1C, BTAF1, NUP43, TMEM182, RO60, VTA1, MIPOL1, RP11-460G11.2

Transcription factor: ZNF112 (zinc finger protein 112)
